# PMC4856295-nihms757567.nxml--TFIID Subunit TBP

Organism: Homo sapiens
Source: Enrichr library Rummagene transcription factors
Set type: gene sets mined from supplementary tables of open-access papers
Resource: https://rummagene.com/

Genes (15):
- TAF1 (TATA-box binding protein associated factor 1)
- TAF10 (TATA-box binding protein associated factor 10)
- TAF11 (TATA-box binding protein associated factor 11)
- TAF12 (TATA-box binding protein associated factor 12)
- TAF13 (TATA-box binding protein associated factor 13)
- TAF1L (TATA-box binding protein associated factor 1 like)
- TAF2 (TATA-box binding protein associated factor 2)
- TAF3 (TATA-box binding protein associated factor 3)
- TAF4 (TATA-box binding protein associated factor 4)
- TAF5 (TATA-box binding protein associated factor 5)
- TAF6 (TATA-box binding protein associated factor 6)
- TAF7 (TATA-box binding protein associated factor 7)
- TAF8 (TATA-box binding protein associated factor 8)
- TAF9 (TATA-box binding protein associated factor 9)
- TBP (TATA-box binding protein)

Study: PMC4856295
